MP_ABNORMAL_T_CELL_APOPTOSIS
Mus musculus, MSigDB 2026.2.Mm, Mammalian Phenotype Ontology

change in the timing or the number of T cells undergoing programmed cell death

Exact source: MP:0006412

Members (93):
Bcl11b, Bcl2, Bcl2l11, Birc6, Bmf, Braf, Casp9, Ccdc86, Cd247, Cd27, Cd274, Cd28, Cd38, Cd3e, Cd3g, Cd44, Cdk6, Chi3l1, Colgalt2, Copg1, Cops6, Coro1a, Cyp11a1, Cyrib, Dck,
Def6, Dhx58, Dnmt3b, Dtx1, Dusp5, Ets1, Faim, Fcmr, Foxp3, Gt(ROSA)26Sor, Gzmb, Havcr2, Ifnar1, Il15ra, Ing1, Klf13, Lcn2, Lect2, Lig4, Lrrc8a, Map2k3, Map2k6, Mapk8, Mapk9, Mdm2,
Mdm4, Mertk, Nfkbia, Nhej1, Notch1, Nr3c1, Parl, Perp, Pknox1, Pnp, Pole3, Prf1, Prkcq, Prkdc, Ptprc, Rap1gds1, Rcan1, Rhoh, Ripk1, Rnasel, Rnf8, Rorc, Rpl22, Rps27l, Runx1,
Serpinb9, Slfn2, St14, Stat3, Stk38, Stk4, Stub1, Tle4, Tmem109, Tnfaip8l2, Tnfrsf18, Tnfrsf25, Tpp2, Traf2, Trp53, Trp73, Twsg1, Usp4
